Organism: Caenorhabditis elegans
Source: Gene Ontology annotations
Aspect: biological process
Evidence codes: IBA biological aspect of ancestor; IEA electronic annotation

Genes annotated directly (4):
- dnj-29 (J domain-containing protein): involved in, IBA
- ZK512.4 (Signal recognition particle 9 kDa protein): involved in, IEA; IBA
- srpa-72 (Signal recognition particle subunit SRP72): involved in, IEA; IBA
- srpa-68 (Signal recognition particle subunit SRP68): involved in, IEA; IBA

Genes annotated directly: involved in, IEA (5):
- F37F2.2 (putative signal recognition particle 19 kDa protein)
- F38A1.8 (SRP54-type proteins GTP-binding domain-containing protein)
- F21D5.7 (Signal recognition particle 54 kDa protein)
- F25G6.8 (Signal recognition particle 14 kDa protein)
- trap-3 (Translocon-associated protein subunit gamma)

Further genes annotated to more specific terms (9):
F25G6.9, F44A2.13, sec-61.A, sec-61.B, srpr-1.1, srpr-1.2, srpr-2.2, srpr-3, tram-1

GO term: SRP-dependent cotranslational protein targeting to membrane
The targeting of proteins to a membrane that occurs during translation and is dependent upon two key components, the signal-recognition particle (SRP) and the SRP receptor. SRP is a cytosolic particle that transiently binds to the endoplasmic reticulum (ER) signal sequence in a nascent protein, to the large ribosomal unit, and to the SRP receptor in the ER membrane.
Identifier: GO:0006614
Synonyms: SRP-dependent cotranslational membrane targeting; SRP-dependent cotranslational protein-membrane targeting
Parent terms: is a cotranslational protein targeting to membrane; is a protein targeting to ER
Child terms with annotated genes: SRP-dependent cotranslational protein targeting to membrane, translocation (6); SRP-dependent cotranslational protein targeting to membrane, signal sequence recognition (11)
